Organism: Homo sapiens
Source: Alliance of Genome Resources disease annotations
Evidence codes: IAGP association of genotype and phenotype

Associated genes (1):
- CACNA1C (calcium voltage-gated channel subunit alpha1 C): implicated, IAGP

Disease: Brugada syndrome 3
A Brugada syndrome that has material basis in heterozygous mutation in the gene encoding the alpha-1C subunit of the L-type voltage-dependent calcium channel (CACNA1C) on chromosome 12p13.
Identifier: DOID:0110220
Synonyms: BRGDA3
Parent terms: is a Brugada syndrome
